Organism: Homo sapiens
Source: Enrichr library Rummagene kinases
Set type: gene sets mined from supplementary tables of open-access papers
Resource: https://rummagene.com/

Genes (587):
VPS25, SRSF6, CYLD, NIP7, NOLC1, CHMP3, LMNB1, CD59, SNRPD2, PRDX4, MYO3B, UTP6, MYO5A, COPA, GTF2I, ACAT1, KDM6A, GAK, G3BP1, ICMT, DDX23, PPP1CB, TPM3, DHX35, WDR12,
SCN2A, HMGN5, ATP5PO, ARPC3, H1-10, UPF1, TIMM50, FGF2, MAIP1, CLK2, XRN2, SPG7, SRP14, BLOC1S1, NCOR1, IRS4, SRSF8, WDR6, GPC6, ACTN1, BOP1, FAS, SENP1, TRA2B, MPHOSPH10,
CPSF3, DSC1, FLOT2, RNF103-CHMP3, PABPC1, HNRNPM, UBE2M, BTAF1, SAFB, PRSS2, FAT4, DDX21, RAB7A, CHMP6, STX12, XRCC5, NCBP1, SGPL1, NCBP3, NUDT21, PRSS3P2, PWP2, LMNB2, SSRP1, TRA2A,
LSR, TFAM, KMT2D, ACTB, NFXL1, HADHA, SRSF3, ACTC1, DSG1, UTP18, TPM4, CSE1L, NGDN, GCN1, RAN, MT-CO2, AP2B1, NOC3L, KEAP1, NOP58, DDX17, BAG2, BMP2K, CPSF4, CHMP5,
NUMA1, EWSR1, CTCF, MOGS, UBE2NL, SYNE1, FLNB, FABP5, GTPBP4, BMS1, OGDHL, FUS, SEMG1, ANXA1, SF3B1, VDAC1, SMU1, RBP2, NOP10, PRDX5, DHX8, CPSF1, NOL7, CLK3, UQCRC2,
NOL6, SF3B3, ZMAT2, NONO, THEM6, PSPC1, GLIPR2, MPRIP, ISY1-RAB43, AKAP8, WDR36, GRTP1, ISY1, SRPRB, MAP7, SRRM2, PDCD11, HNRNPD, SRSF5, BUD31, GAR1, UQCRQ, MGST3, PIP, LEMD2,
TRPM7, HNRNPR, PHF5A, NME2, SEMG2, NUFIP2, EIF3A, RRP7A, XRCC6, RRP1B, PKP4, PGAM5, RAB1B, PCBP1, TOX4, LAMP2, CDC5L, ABCD3, LIMA1, DNAJC19, NOP2, HACD3, ELAVL1, CWC22, SMC1A,
DSG2, AGK, WDR18, BCAP31, MARK1, RAB35, ZFR, BCAS2, RPL14, DHX37, NCBP2, HNRNPCL2, WDR43, WDR1, MCM5, MAK16, APOE, SFPQ, CIRBP, MYO1B, TAF15, RBMX, EIF3C, SPRR3, DEK,
SURF4, CDIPT, GNAI3, HNRNPF, FXR1, KRR1, UTP20, VDAC3, GANAB, LDB1, ADAR, HADHB, SNRPA, TOMM20, PHRF1, TAF2, MYO5C, HDHD5, PHF6, AGTRAP, RBM22, UTP4, TOMM22, MYO1C, TEX10,
SON, PPIE, LDHA, NME1-NME2, WDR82, DHX16, ARL15, TAF5, HNRNPCL1, VPS28, RBM4, PRDX1, NPM1, SRP68, EDF1, EEF1G, RAI14, AP2M1, MTREX, EIF3E, RAB5C, ECI1, FXR2, AMOT, PRKDC,
CDC40, SMC5, CKAP5, TFRC, PDS5B, NME2P1, RPF2, EMG1, UBAP2, NUP93, DOCK7, TIMM23B, DDX5, DDX1, STX8, RRP12, RBM17, NEXN, RAB18, ILF2, ABT1, AP2A1, EPCAM, PRDX2, NXF1,
PLEC, RHEB, AP2A2, ACTG1, WDR5, TMOD2, LMNA, STAU1, RFC1, AZGP1, SPTBN1, DDX47, MYL6B, SRSF4, WDR46, SRSF1, PRSS1, SLTM, SF3B4, TWNK, SURF6, TRIM21, TMOD3, NOP53, ZBTB9,
PRKRA, BNIP1, RSL24D1, UTP11, DHX36, MARK3, DHX30, KIF7, EIF3B, SCN9A, CLN6, TAF8, HMGB1, PABPC4, DDX50, TBL3, XAB2, AP2S1, MYH14, RAB21, RBM15, HMGB2, CMC2, RAB13, RPF1,
SKP1, UBE2N, KIF22, TECR, KIF23, NOL9, PKP2, RNPC3, PELP1, ARL8B, SNRPD3, CPSF6, MTMR6, RBM27, ARF6, WDR83, ILF3, GRIP1, RPS19BP1, MAGT1, CUL1, PHGDH, SNW1, GPC4, CSTF3,
SF3B6, RBM14, SVIL, TAF6, NHP2, PHB1, TUFM, WDR3, RGS11, EIF3I, DDX18, MYH10, DDX46, DHCR7, SLC25A10, MYO6, CASC3, SSBP1, CRNN, ALDOA, PPIB, RTCB, RRP15, HCFC1, CWC15,
KTN1, RHOA, HNRNPCL4, ACTN4, UQCC5, PKP1, ESRRA, VAPB, CNNM3, PNO1, RRP7BP, DHX9, BRD9, DLD, HNRNPK, ABCF1, SYMPK, DDX24, LIN7C, LIFR, SFXN4, AGO2, POLR1G, HNRNPU, RAB1A,
TOP2A, SF3A2, LARP1, SAP18, DMD, ARPC2, EMD, RFC4, NOL11, PRSS3, EEF2, POLDIP3, FCF1, RBM28, SAFB2, RAB1C, RCL1, IMP4, MYH9, SPAG1, YLPM1, PARP1, NOC2L, CMTR1, CHTOP,
CLIP1, MATR3, FABP5P3, RBM6, RACK1, SYF2, CEBPZ, HSD17B10, FBXO11, CBX3, DGCR8, RALY, ALYREF, NKTR, NRM, LMO7, SRSF7, SF3B2, LAS1L, PEX14, SF3A3, DDX20, TRPM6, G3BP2, EBNA1BP2,
PPIA, SUN1, MFAP1, FLII, CHERP, SFXN1, CNNM2, NOC4L, FLNA, CLINT1, SMAP2, SMC3, MRTO4, CSTF1, AQR, PPP1CA, PCBP2, DPM1, SUGP2, FYTTD1, SRRM1, CAPZB, RBBP5, PHB2, SLU7,
TJP2, ATXN2, VTA1, PRDX6, MOV10, MBP, VDAC2, TMX1, RBM14-RBM4, SRRT, PRMT1, MTDH, THOC2, CNOT1, SF3B5, PTBP1, TWF1, SNRPD1, RAB29, HSPA9, TDRD3, MCM7, RNPS1, WDR75, SMC2,
RRS1, UTP15, MSH6, PPIL3, NCBP2L, FLOT1, PRPF19, PXMP2, SRSF9, UQCR10, DDX52, AIFM1, AKNA, TP53, VTI1B, CPSF7, NOP14, U2SURP, PDS5A, LARP4, FMR1, NEFM, LBR, DDX10, MYL6,
DDX27, NCOA5, MT-CYB, WDR33, HNRNPL, MCU, NOP56, PLRG1, PPIL1, SF3A1, RBM3, LSM12, RBM25, TIMM23, EIF3D, ESF1, UTP3, SEC13, DDX41, MYO1D, PUF60, MORC4, NKRF, NOM1, MUC19,
SUPT6H, EI24, ARPC4, ARPC5, ERH, STOM, TRAF4, DDX3X, DDX54, NAT10, ACAA1, EIF3CL, RRP1, IMP3, ZMYM3, RTRAF, LYAR, CPSF2, POLR2B, STAU2, RRAS2, SNTB2, PWP1, DKC1, CNNM4,
ADD1, GNL3, DHX15, CKAP4, TOMM7, RAD50, HNRNPC, U2AF2, RBM39, PRDX3, PABPC3, TOP1

Gene set: PMC8616561-elife-68544-supp1.xlsx-HEK293 CL91 Abundancenorm-HEK 293 CL-47 EPHA3
Study: PMC8616561
